Organism: Mus musculus
Source: Alliance of Genome Resources disease annotations
Evidence codes: IEA electronic annotation

Associated genes (1):
- Ocrl (OCRL, inositol polyphosphate-5-phosphatase): implicated via orthology, IEA based on OCRL (Hsa)

Disease: Dent disease 2
A Dent disease that is characterized by low molecular weight proteinuria and other features of Fanconi syndrome but typically do not include proximal renal tubular acidosis and that has material basis in mutation in the OCRL gene on chromosome Xq26.
Identifier: DOID:0081454
Synonyms: DENT2; dent disease type 2
Parent terms: is a Dent disease
